# Lymphoepithelioid Lymphoma (Clinical)

Organism: Homo sapiens
Source: Harmonizome dataset DisGeNET Gene-Disease Associations
Set type: disease
Association: gene-disease associations curated from genetic association studies
Measurement: genetic association by data aggregation from genome-wide association and other genetic association studies

Genes (7):
BCL3, BCR, LEF1, MME, NOS1, NOS2, TCF7

Link: https://www.disgenet.org/browser/0/1/0/C1621719
